# primary immunodeficiency with natural-killer cell deficiency and adrenal insufficiency

Organism: Homo sapiens
Source: GenCC gene-disease validity submissions

Genes (1):
- MCM4 (minichromosome maintenance complex component 4): moderate (autosomal recessive, ClinGen) PMID:10567526 PMID:17143284; strong (autosomal recessive, Labcorp Genetics (formerly Invitae)) PMID:17143284 PMID:22354167; supportive (autosomal recessive, Orphanet) PMID:22354170 PMID:22405088; moderate (autosomal recessive, PanelApp Australia) PMID:22354167 PMID:22354170

Identifier: MONDO:0012383
